Organism: Homo sapiens
Source: Enrichr library Enrichr Libraries Most Popular Genes
Set type: genes that appear most often in gene set libraries or data types
Resource: http://amp.pharm.mssm.edu/Enrichr

Genes (111):
- SEPTIN9
- ABLIM1 (actin binding LIM protein 1)
- ABR (ABR activator of RhoGEF and GTPase)
- ACOT7 (acyl-CoA thioesterase 7)
- AKAP19 (A-kinase anchoring protein 19)
- ARPP21 (cAMP regulated phosphoprotein 21)
- ATP6V0A2 (ATPase H+ transporting V0 subunit a2)
- ATP6V1G2-DDX39B (ATP6V1G2-DDX39B readthrough (NMD candidate))
- BBC3 (BCL2 binding component 3)
- BCAR1 (BCAR1 scaffold protein, Cas family member)
- BDNF (brain derived neurotrophic factor)
- BRD2 (bromodomain containing 2)
- CACNB2 (calcium voltage-gated channel auxiliary subunit beta 2)
- CAPN3 (calpain 3)
- CBX5 (chromobox 5)
- CD36 (CD36 molecule (CD36 blood group))
- CFLAR (CASP8 and FADD like apoptosis regulator)
- COL18A1 (collagen type XVIII alpha 1 chain)
- CORO2B (coronin 2B)
- CREM (cAMP responsive element modulator)
- CYP21A2 (cytochrome P450 family 21 subfamily A member 2)
- DDX39B (DExD-box helicase 39B)
- DLC1 (DLC1 Rho GTPase activating protein)
- DLG3 (discs large MAGUK scaffold protein 3)
- DLGAP1 (DLG associated protein 1)
- DLGAP4 (DLG associated protein 4)
- DMD (dystrophin)
- DMKN (dermokine)
- DTNA (dystrobrevin alpha)
- EHMT2 (euchromatic histone lysine methyltransferase 2)
- EIF4G1 (eukaryotic translation initiation factor 4 gamma 1)
- ELAVL4 (ELAV like RNA binding protein 4)
- FBXW7 (F-box and WD repeat domain containing 7)
- FCGR1BP (Fc gamma receptor Ib, pseudogene)
- FHL1 (four and a half LIM domains 1)
- FLOT1 (flotillin 1)
- GABRB3 (gamma-aminobutyric acid type A receptor subunit beta3)
- GAS7 (growth arrest specific 7)
- GCNT1 (glucosaminyl (N-acetyl) transferase 1)
- GNL1 (G protein nucleolar 1)
- GPHRB (golgi pH regulator B)
- GRAMD2B (GRAM domain containing 2B)
- GTPBP6 (GTP binding protein 6)
- HCG26 (HLA complex group 26)
- HCP5 (HLA complex P5)
- HDAC9 (histone deacetylase 9)
- HLA-E (major histocompatibility complex, class I, E)
- HNRNPF (heterogeneous nuclear ribonucleoprotein F)
- IFT27 (intraflagellar transport 27)
- IGF2 (insulin like growth factor 2)
- KCNIP4 (potassium voltage-gated channel interacting protein 4)
- LINC00685 (long independently transcribed non-coding RNA 685)
- LOC401242
- LPP (LIM domain containing preferred translocation partner in lipoma)
- LSM2 (LSM2 homolog, U6 small nuclear RNA and mRNA degradation associated)
- MID1 (midline 1)
- MILR1 (mast cell immunoglobulin like receptor 1)
- MIR3648-1 (microRNA 3648-1)
- MIR3687
- MXI1 (MAX interactor 1, dimerization protein)
- MYADM (myeloid associated differentiation marker)
- MYO1C (myosin IC)
- NAV2 (neuron navigator 2)
- NBPF14 (NBPF member 14)
- NEDD4L (NEDD4 like E3 ubiquitin protein ligase)
- NEK6 (NIMA related kinase 6)
- NEU1 (neuraminidase 1)
- NR3C1 (nuclear receptor subfamily 3 group C member 1)
- PABIR3 (PABIR family member 3)
- PDE2A (phosphodiesterase 2A)
- PDE4D (phosphodiesterase 4D)
- PDE4DIP (phosphodiesterase 4D interacting protein)
- PHACTR3 (phosphatase and actin regulator 3)
- PLEC (plectin)
- PLEKHB1 (pleckstrin homology domain containing B1)
- PLEKHG4 (pleckstrin homology and RhoGEF domain containing G4)
- PRKAG2 (protein kinase AMP-activated non-catalytic subunit gamma 2)
- PRR5 (proline rich 5)
- PRRC2A (proline rich coiled-coil 2A)
- REXO1L1P (REXO1 like 1, pseudogene)
- REXO1L2P (REXO1 like 2, pseudogene)
- RFLNB (refilin B)
- RGS3 (regulator of G protein signaling 3)
- RNF39 (ring finger protein 39)
- RTN4 (reticulon 4)
- RUNX1T1 (RUNX1 partner transcriptional co-repressor 1)
- SEC14L1 (SEC14 like lipid binding 1)
- SH3BP2 (SH3 domain binding protein 2)
- SH3KBP1 (SH3 domain containing kinase binding protein 1)
- SLC25A26 (solute carrier family 25 member 26)
- SLCO2B1 (solute carrier organic anion transporter family member 2B1)
- SMAD3 (SMAD family member 3)
- SMARCD3 (SWI/SNF related BAF chromatin remodeling complex subunit D3)
- SNRPN (small nuclear ribonucleoprotein polypeptide N)
- STRA6 (signaling receptor and transporter of retinol STRA6)
- SYBU (syntabulin)
- SYTL2 (synaptotagmin like 2)
- TCF19 (transcription factor 19)
- TGIF1 (TGFB induced factor homeobox 1)
- TJP2 (tight junction protein 2)
- TMC5 (transmembrane channel like 5)
- TNF (tumor necrosis factor)
- TNXB (tenascin XB)
- TRIM26 (tripartite motif containing 26)
- TRIM40 (tripartite motif containing 40)
- VAMP7 (vesicle associated membrane protein 7)
- VARS1 (valyl-tRNA synthetase 1)
- VEPH1 (ventricular zone expressed PH domain containing 1)
- WASHC2A (WASH complex subunit 2A)
- WDR81 (WD repeat domain 81)
- ZFP57 (ZFP57 zinc finger protein)

Gene list: TRANSFAC and JASPAR PWMs
